Organism: Drosophila melanogaster
Source: Alliance of Genome Resources disease annotations
Evidence codes: IEA electronic annotation

Associated genes (1):
- Pten (Phosphatase and tensin homolog): implicated via orthology, IEA based on PTEN (Hsa)

Further genes annotated to more specific terms (37):
Alk, awd, btl, Caf1-180, CG7772, Coq6, Cyp303a1, elg1, fw, Hasp, htl, InR, Kdm4A, Kdm4B, l(2)gl, lin-28, ltk, Lztr1, mav, Mer, Nf1, NKAIN, NSD, osa, p53,
PHDP, phtm, pn, Pvr, sima, SmE, Snr1, so, Spn28Dc, unc-104, wts, Xpd

Disease: peripheral nervous system neoplasm
A nervous system cancer that is located in the peripheral nervous system.
Identifier: DOID:1192
Synonyms: neoplasm of peripheral nerve; peripheral nerve neoplasm; peripheral nerve neoplasms; Peripheral Nerve Neoplasms, Benign; Peripheral Nerve Neoplasms, Malignant; Peripheral Nerve Neoplastic Infiltration
Parent terms: is a nervous system cancer; is a peripheral nervous system disease; is a Nervous System Neoplasms
Child terms with annotated genes: autonomic nervous system neoplasm (20); cranial nerve malignant neoplasm (2); peripheral nerve sheath neoplasm (12); Nerve Sheath Neoplasms (20)
